melanocortin receptor binding
Homo sapiens, Gene Ontology annotations

Binding to a melanocortin receptor.

Identifier: GO:0031779
Parent terms: is a neuropeptide receptor binding
Child terms with annotated genes: corticotropin hormone receptor binding (2); type 3 melanocortin receptor binding (4); type 4 melanocortin receptor binding (4); type 5 melanocortin receptor binding (3); type 1 melanocortin receptor binding (5)
Aspect: molecular function
Evidence codes: IBA biological aspect of ancestor; IEA electronic annotation

Genes annotated directly (1):
- ASIP (agouti signaling protein): enables, IBA; IEA

Further genes annotated to more specific terms (4):
- AGRP (agouti related neuropeptide)
- MRAP (melanocortin 2 receptor accessory protein)
- MRAP2 (melanocortin 2 receptor accessory protein 2)
- POMC (proopiomelanocortin)
